Organism: Homo sapiens
Source: Enrichr library GlyGen Glycosylated Proteins 2022
Set type: proteins carrying a glycan
Resource: https://www.glygen.org/

Genes (96):
ABI3BP, AEBP1, AHSG, ALCAM, ANPEP, APOB, APOD, APOH, ASAH1, CADM1, CD14, CD276, CFB, CFH, CGA, CGB3, CLN5, CNTN4, COL12A1, COL6A1, CP, CPVL, CTSC, DCN, EGFR,
ELANE, F2, F8, FGB, FGG, FN1, GAA, GGH, GLA, GLB1, GPNMB, HP, HPX, HRG, HSPG2, IL1RAP, ITGA2, ITGA5, ITGB1, JCHAIN, KLK3, LAMA4, LAMC1, LAMP1, LAMP2,
LGALS3BP, LHB, LRG1, LRP1, LTF, LUM, MAN2B1, MAN2B2, MET, MFGE8, MPZL1, MXRA5, NAGA, NAGLU, NTRK2, ORM1, PAEP, PCYOX1, PIGR, PIP, PLBD2, PLD3, PLXNB2, PON1, POSTN,
PPT1, PSAP, PTK7, PTPRM, QSOX1, SERPINA1, SFRP4, SIGLEC14, SPARC, SPON1, SSR1, SYPL1, TEK, TF, THBS1, TM9SF3, TNC, TNN, TPP1, TSPAN1, VTN

Gene set: G72291OX
